Organism: Macaca mulatta
Source: Gene Ontology annotations
Aspect: biological process
Evidence codes: IBA biological aspect of ancestor; IEA electronic annotation

Genes annotated directly (3):
- CD160 (CD160 molecule): involved in, IEA
- MAMU-E (major histocompatibility complex, class I, E): involved in, IEA
- RASGRP4 (RAS guanyl releasing protein 4): involved in, IBA; IEA

Further genes annotated to more specific terms (21):
AP1G1, CADM1, CD226, CLNK, CRTAM, F6S178, IL12A, IL12B, IL21, KLRC1, KLRC2, KLRD1, KLRK1, LOC714190, MAMU-F, NCR3, NECTIN2, PIK3C3, PVR, RASGRP1, SLAMF6

GO term: positive regulation of natural killer cell mediated immunity
Any process that activates or increases the frequency, rate, or extent of natural killer cell mediated immunity.
Identifier: GO:0002717
Synonyms: positive regulation of NK cell mediated immunity; up regulation of natural killer cell mediated immunity; up-regulation of natural killer cell mediated immunity; upregulation of natural killer cell mediated immunity
Parent terms: is a positive regulation of lymphocyte mediated immunity; is a regulation of natural killer cell mediated immunity; is a positive regulation of innate immune response
Regulates: positively regulates natural killer cell mediated immunity
Child terms with annotated genes: positive regulation of natural killer cell cytokine production (5); positive regulation of natural killer cell mediated immune response to tumor cell (8); positive regulation of natural killer cell mediated cytotoxicity (22)
